Disease: developmental and epileptic encephalopathy 12
Species: Xenopus tropicalis
Database: Alliance of Genome Resources disease annotations
Description: A developmental and epileptic encephalopathy characterized by onset of refractory seizures in the first year of life with normal to mild developmental delay before onset of seizures but developmental regression and stagnation after seizure onset that has material basis in homozygous or compound heterozygous mutation in the PLCB1 gene on chromosome 20p12.3.
Identifier: DOID:0080459
Synonyms: DEE12; early infantile epileptic encephalopathy 12; EIEE12; PLCB1-related disorder
Parent terms: is a early infantile epileptic encephalopathy; is a autosomal recessive disease; is a developmental and epileptic encephalopathy
Evidence codes: IEA electronic annotation

Associated genes (1):
- plcb1 (phospholipase C beta 1): implicated via orthology, IEA based on PLCB1 (Hsa)
